Organism: Candidozyma auris
Source: Gene Ontology annotations
Aspect: molecular function
Evidence codes: IEA electronic annotation

Genes annotated directly: enables, IEA (7):
CJI97_003840, CJI97_000252, CJI97_001815, CJI97_002588, CJI97_005529, CJI97_002690, B9J08_002637

Further genes annotated to more specific terms (7):
B9J08_000251, B9J08_000871, B9J08_001642, B9J08_002272, B9J08_002962, B9J08_004854, B9J08_005446

GO term: aminopeptidase activity
Catalysis of the hydrolysis of a single N-terminal amino acid residue from a polypeptide chain.
Identifier: GO:0004177
Parent terms: is a exopeptidase activity
Child terms with annotated genes: cysteine-type aminopeptidase activity (2); metalloaminopeptidase activity (5)
